TG(20:1(11Z)/22:6(4Z,7Z,10Z,13Z,16Z,19Z)/22:6(4Z,7Z,10Z,13Z,16Z,19Z))
Homo sapiens, Harmonizome dataset HMDB Metabolites of Enzymes

Link: http://www.hmdb.ca/metabolites/HMDB50849
Set type: metabolite
Association: protein-metabolite associations by manual literature curation
Measurement: association by literature curation

Genes (34):
APOA1, APOA4, APOA5, APOB, APOC3, APOE, CD36, CEL, CES1, CETP, CPT1A, CPT1B, CPT2, DGAT1, DGAT2, LIPA, LIPC, LIPE, LIPF, LIPG, LPL, MGLL, MOGAT1, MOGAT2, MOGAT3,
MTTP, P4HB, PLB1, PNLIP, PNLIPRP1, PNLIPRP2, PNPLA3, PNPLA4, SLC27A1
